fungal
Homo sapiens, Harmonizome dataset GeneRIF Biological Term Annotations

Set type: biological term
Association: gene-biological term associations from literature-supported statements describing functions of genes
Measurement: association by literature curation

Genes (56):
- LACRT (lacritin)
- SNRNP70 (small nuclear ribonucleoprotein U1 subunit 70)
- RAC1 (Rac family small GTPase 1)
- CLPP (caseinolytic mitochondrial matrix peptidase proteolytic subunit)
- TLR4 (toll like receptor 4)
- LGALS3 (galectin 3)
- PET117 (PET117 cytochrome c oxidase chaperone)
- TLR2 (toll like receptor 2)
- HIF1A (hypoxia inducible factor 1 subunit alpha)
- CHIT1 (chitinase 1)
- CDH2 (cadherin 2)
- AIRE (autoimmune regulator)
- IL13 (interleukin 13)
- CAMP (cathelicidin antimicrobial peptide)
- COA5 (cytochrome c oxidase assembly factor 5)
- SEPTIN7 (septin 7)
- CD5 (CD5 molecule)
- IFNA1 (interferon alpha 1)
- CD209 (CD209 molecule)
- NEWENTRY
- COA1 (cytochrome c oxidase assembly factor 1)
- VEGFA (vascular endothelial growth factor A)
- TNFRSF8 (TNF receptor superfamily member 8)
- OCLN (occludin)
- CSF3R (colony stimulating factor 3 receptor)
- NFKB1 (nuclear factor kappa B subunit 1)
- TNF (tumor necrosis factor)
- PRKCA (protein kinase C alpha)
- CD207 (CD207 molecule)
- PET100 (PET100 cytochrome c oxidase chaperone)
- MTOR (mechanistic target of rapamycin kinase)
- TLR3 (toll like receptor 3)
- CALCA (calcitonin related polypeptide alpha)
- CLDN2 (claudin 2)
- IL17A (interleukin 17A)
- TGFB1 (transforming growth factor beta 1)
- CHD1 (chromodomain helicase DNA binding protein 1)
- ITGB2 (integrin subunit beta 2)
- COA6 (cytochrome c oxidase assembly factor 6)
- CD40LG (CD40 ligand)
- TACR1 (tachykinin receptor 1)
- IFNG (interferon gamma)
- MBL2 (mannose binding lectin 2)
- COA3 (cytochrome c oxidase assembly factor 3)
- PTX3 (pentraxin 3)
- CLEC4E (C-type lectin domain family 4 member E)
- CLEC7A (C-type lectin domain containing 7A)
- IL10 (interleukin 10)
- F11R (F11 receptor)
- TLR6 (toll like receptor 6)
- XRCC6 (X-ray repair cross complementing 6)
- TLR1 (toll like receptor 1)
- ITGAL (integrin subunit alpha L)
- CARD9 (caspase recruitment domain family member 9)
- IL22 (interleukin 22)
- APOE (apolipoprotein E)
